Phenotype: neural crest cell migration involved in heart formation
Species: Danio rerio
Database: ZFIN single-gene phenotypes, by affected structure or process
Description: The characteristic movement of a cell from the dorsal ridge of the neural tube towards the heart and that contributes to heart formation.
Identifier: GO:0003147
Parent terms: is a neural crest cell migration; is a cell migration involved in heart formation; part of cardiac neural crest cell development involved in heart development
Aspect: biological process

Genes whose perturbation gives this phenotype (2):
- glrx2 (glutaredoxin 2): (process quality) WT + MO1-glrx2 ZDB-PUB-140620-7
- lbx2 (ladybird homeobox 2): (disrupted) lbx2<zf3009/zf3009> ZDB-PUB-180421-1
